Kinase: TNIK (TRAF2 and NCK interacting kinase)
Organism: Homo sapiens
Source: KEA3, prePPI library
Content: binding partners predicted by PrePPI

Interacting proteins (572):
AAK1, ABI1, ABL1, ABL2, ACAP1, ACAP2, ACP1, ACTG1, ACVR1, ACVR1B, ACVR1C, ACVR2A, ACVR2B, ADORA1, ADRB2, AGAP1, AGAP3, AGAP5, AGTPBP1, AKAP9, AKT1, AKT2, AKT3, ALK, AMHR2,
ANAPC4, ANK2, ANKFY1, ANKRD54, ANXA2, APC, APP, AR, ARAF, ARHGEF18, ARHGEF6, ARRB2, ASAP1, ATG16L1, ATM, AURKA, AXIN1, AXL, BARD1, BCAP31, BCCIP, BCR, BMP4, BMPR1B, BMPR2,
BMX, BRAF, BRCA1, BRWD1, BTK, BTRC, BUB3, CACYBP, CAD, CAMK1, CAMK1D, CAMK2A, CAMK2B, CAMK2D, CAMKK1, CAMKK2, CARTPT, CASK, CASP3, CCDC88A, CCDC88C, CCNA2, CCNB1, CCND1, CCND2,
CCND3, CCNE1, CCNE2, CCNG1, CCNK, CCNT1, CCNT2, CCNY, CDC42, CDC42BPA, CDC42BPB, CDC42EP5, CDK1, CDK11A, CDK11B, CDK12, CDK14, CDK19, CDK2, CDK4, CDK5, CDK5R1, CDK5R2, CDK6, CDK7,
CDK8, CDK9, CDKL5, CDKN2A, CDKN2B, CDKN2D, CELSR2, CEP63, CHEK1, CHUK, CIT, CKS1B, CLK1, CLK3, CLK4, CLU, CNKSR2, COPB2, CRK, CRKL, CSK, CSNK1A1, CSNK1A1L, CSNK1D, CSNK1E,
CSNK1G1, CSNK1G2, CSNK1G3, CSNK2A1, CSNK2A2, CSNK2A3, CSNK2B, CTNNB1, CUL1, CYLD, DAPK1, DAPK3, DAXX, DBNL, DCLK1, DGKI, DGKZ, DISC1, DPYSL2, DPYSL3, DST, DSTN, DUSP10, DUSP4, DUSP9,
DVL1, DVL1P1, DVL2, DVL3, DYNC1H1, DYRK1A, DYRK2, EGF, EGFR, EIF2AK1, EIF2AK2, EIF2AK3, EIF2S1, ELAVL1, EP300, EPHA2, EPHA3, EPHA4, EPHA7, EPHB2, EPHB6, ERBB2, ERBB3, ERCC6, ERN1,
EZR, F2R, FBXW11, FBXW4, FER, FES, FGF12, FGF2, FGFR1, FGFR2, FGFR3, FKBP3, FLT1, FOXO1, FRS2, FSCN1, FYN, GADD45B, GADD45G, GAK, GIT1, GIT2, GLI3, GNA12, GNA13,
GNAI1, GNAI2, GNAQ, GNB1, GOLGA4, GRB10, GRB2, GRK1, GRK2, GRK3, GRK4, GRK5, GRK6, GRM1, GSE1, GSK3A, GSK3B, GSN, HARS1, HDAC3, HIPK2, HIPK3, HNRNPA3, HRAS, HSPA4,
HSPA5, IBTK, IGF1R, IKBKB, IKBKG, ILK, INPPL1, INSR, INSRR, INVS, IRAK1, IRAK3, IRS1, IRS2, ITGA4, ITGB3, ITK, JAK1, JAK2, JAK3, JUN, KALRN, KDR, KISS1R, KIT,
KRAS, KREMEN1, KSR1, KSR2, LATS1, LATS2, LCK, LIMK1, LMTK1, LMTK2, LMTK3, LRRC59, LRRK1, LRRK2, LTBR, LYAR, LYN, MACF1, MADD, MAP2K1, MAP2K2, MAP2K3, MAP2K4, MAP2K5, MAP2K6,
MAP2K7, MAP3K1, MAP3K10, MAP3K11, MAP3K12, MAP3K13, MAP3K14, MAP3K15, MAP3K2, MAP3K20, MAP3K21, MAP3K3, MAP3K4, MAP3K5, MAP3K6, MAP3K7, MAP3K8, MAP3K9, MAP4K1, MAP4K2, MAP4K3, MAP4K4, MAP4K5, MAPK1, MAPK10,
MAPK11, MAPK12, MAPK15, MAPK3, MAPK6, MAPK7, MAPK8, MAPK8IP1, MAPK8IP2, MAPK8IP3, MAPK9, MAPKAPK2, MAPKAPK5, MAPKBP1, MAPRE1, MARK2, MARK3, MARK4, MAST1, MAST2, MAST3, MAST4, MATK, MCC, MECOM,
MEX3B, MINK1, MKNK1, MKNK2, MRE11, MTOR, MYL12A, MYLK, MYLK2, MYO3A, NAA15, NBN, NCK1, NCK2, NCOR1, NCOR2, NEDD4, NEFM, NEK1, NEK2, NEK6, NEK9, NFKB1, NFKBIA, NFKBIB,
NFKBID, NFKBIZ, NHERF1, NLK, NOTCH1, NPM1, NRAS, NTRK3, NUDC, OTUB1, OXSR1, PAFAH1B1, PAK1, PAK2, PAK3, PAK4, PAK5, PAK6, PAN2, PARD3, PCBP1, PCMT1, PDCD4, PDE4DIP, PDGFRA,
PDGFRB, PDPK1, PHACTR3, PHIP, PHKG1, PHKG2, PIK3R3, PIK3R4, PIM1, PKIA, PKIB, PKIG, PKN1, PKN2, PLCG2, PLK1, PLK3, PLS3, PPM1A, PPM1E, PPP1R12A, PPP1R13B, PPP1R2, PPP2CA, PPP2R1A,
PRKAA1, PRKACA, PRKACB, PRKACG, PRKAG1, PRKAG2, PRKAR1A, PRKAR1B, PRKAR2A, PRKAR2B, PRKCA, PRKCB, PRKCD, PRKCE, PRKCG, PRKCH, PRKCI, PRKCQ, PRKCZ, PRKD1, PRKD3, PRKG1, PRP4K, PSEN1, PSMA1,
PSMA2, PSMC1, PSMD1, PSMD13, PSMD6, PTEN, PTK2, PTK2B, PTPN11, PXK, PYGO2, RAC2, RAD23B, RAD50, RAF1, RAP2A, RASA1, RB1, RB1CC1, RBBP4, RBL1, RBL2, RCC2, RET, RHOA,
RHOC, RIPK1, RIPK2, ROCK1, ROCK2, ROR2, RPS14, RPS6KA1, RPS6KA2, RPS6KA3, RPS6KA5, RPS6KB1, RPS6KB2, RUVBL2, RYK, SCYL2, SET, SF3B6, SFN, SFPQ, SH2D3A, SH2D3C, SH3RF1, SHC1, SMAD3,
SMARCE1, SMG1, SNRK, SNX6, SOD2, SOS1, SOX2, SPEG, SPTAN1, SPTBN1, SRC, SRGAP3, SRPK2, SRSF1, STAT1, STAT3, STK11, STK17A, STK24, STK25, STK26, STK3, STK38, STK38L, STK4,
STRADA, STRADB, STRAP, SYK, SYNE1, TAB2, TAF1, TAOK1, TAOK2, TAOK3, TBL1X, TBL1XR1, TCF7L2, TEC, TERF1, TGFBR1, TGFBR2, TIAM2, TLK1, TMEM17, TNIK, TNK1, TNK2, TNKS, TP73,
TPD52L1, TRAF1, TRAF2, TRAF4, TRAF5, TRAF6, TRIB1, TRIB2, TRIB3, TRIM2, TRIM24, TRIM28, TRIO, TRPM7, TSC2, TTBK2, TTN, TUBB2A, TXK, UBR2, UCHL1, UHMK1, ULK1, ULK2, VAV1,
VAV2, VAV3, VRK1, VRK2, VRK3, WDR11, WDR33, WDR7, WEE1, WNK1, WWC1, XPO1, YES1, YWHAB, YWHAE, YWHAG, YWHAH, YWHAQ, YWHAZ, ZAP70, ZDHHC17, ZEB2
